Organism: Homo sapiens
Source: Enrichr library Azimuth 2023
Set type: marker genes of a cell type
Resource: https://azimuth.hubmapconsortium.org/

Genes (9):
GBE1, ARHGEF28, C8orf34, PDE7B, FRMD6, PYDC2-AS1, GRIA4, LINC01378, SLN

Gene list: Motor Cortex-cluster-THEMIS+ SLN+ Layer 6 Glutamatergic Neuron
